Relations of Homo sapiens CAST in curated interaction databases, through Pathway Commons

CAST interacts with ABL1 (IntAct) [PMID 17474147]; ACLY (BioGRID) [PMID 35831314]; BAG6 (IntAct/BioGRID) [PMID 26496610]; BAP1 (BioGRID) [PMID 35446349]; CAPN1 (IntAct/BioGRID/HPRD) [PMID 12684003, 20679491, 26496610, 28514442, 33961781]; CAPN2 (IntAct/BioGRID) [PMID 18519038, 33961781]; CAPN8 (IntAct/BioGRID) [PMID 28514442, 33961781]; CAPNS1 (IntAct/HPRD) [PMID 12684003, 18519038]; CAPNS2 (IntAct/BioGRID) [PMID 26186194, 28514442, 33961781]; CASP1 (HPRD) [PMID 9705209]; CASP3 (HPRD) [PMID 9705209]; CASP7 (HPRD) [PMID 10731697]; CCNF (BioGRID) [PMID 36114006]; CCT7 (BioGRID) [PMID 35831314]; CDH1 (BioGRID) [PMID 25468996]; CFTR (IntAct/BioGRID) [PMID 26618866]; CKB (BioGRID) [PMID 26344197]; COPS4 (BioGRID) [PMID 22863883]; COPS5 (BioGRID) [PMID 22863883]; CRK (IntAct/BioGRID) [PMID 17474147, 26344197]; CUL4A (BioGRID) [PMID 22863883]; DCAF15 (BioGRID) [PMID 31452512]; DYNC1LI2 (BioGRID) [PMID 28718761]; EFTUD2 (BioGRID) [PMID 28515276]; ELAVL1 (BioGRID) [PMID 19322201].
CAST interacts with EPB41L1 (BioGRID) [PMID 22863883]; EZR (IntAct/BioGRID) [PMID 29568061]; FGB (BioGRID) [PMID 33961781]; FLNB (BioGRID) [PMID 35831314]; FNTB (IntAct/BioGRID) [PMID 26186194, 28514442, 33961781]; FYN (IntAct) [PMID 17474147]; FZR1 (BioGRID) [PMID 33306668]; GOT1 (BioGRID) [PMID 33961781]; GRB2 (IntAct) [PMID 17474147]; GSK3B (BioGRID) [PMID 30711629]; GSTM3 (BioGRID) [PMID 35831314]; H1-2 (BioGRID) [PMID 35831314]; HMGN2 (IntAct/BioGRID) [PMID 30021884]; HNRNPA2B1 (BioGRID) [PMID 35831314]; HNRNPL (BioGRID) [PMID 28611215]; HSP90AB1 (BioGRID) [PMID 35831314]; HSPA1A (BioGRID) [PMID 35831314]; HSPA1B (BioGRID) [PMID 35831314]; HSPA6 (BioGRID) [PMID 35831314]; HSPA7 (BioGRID) [PMID 35831314]; HSPA9 (BioGRID) [PMID 35831314]; HSPB1 (BioGRID) [PMID 35831314]; HTRA1 (HPRD) [PMID 15101818]; ILF3 (BioGRID) [PMID 35831314]; KIF5B (BioGRID) [PMID 22863883].
CAST interacts with LRBA (BioGRID) [PMID 22863883]; LZIC (BioGRID) [PMID 26344197]; MST1R (IntAct/BioGRID) [PMID 35384245]; MTUS2 (IntAct/BioGRID) [PMID 28514442, 33961781]; NAA40 (BioGRID) [PMID 33916271]; NCK1 (IntAct) [PMID 17474147]; NCL (IntAct) [PMID 30021884]; NONO (BioGRID) [PMID 31815296]; NUDC (BioGRID) [PMID 26344197, 35831314]; PABPC1 (BioGRID) [PMID 35831314]; PCLAF (BioGRID) [PMID 21263028]; PDIA3 (BioGRID) [PMID 35831314]; PDLIM7 (IntAct) [PMID 28514442]; PIH1D1 (BioGRID) [PMID 28515276]; PIK3R1 (IntAct) [PMID 17474147]; PLCG1 (IntAct) [PMID 17474147]; PLEKHA4 (BioGRID) [PMID 31091453]; PLGRKT (IntAct) [PMID 29568061]; PLS3 (BioGRID) [PMID 35831314]; PPFIA1 (HPRD) [PMID 12923177]; PPFIA2 (HPRD) [PMID 12923177]; PPFIA3 (HPRD) [PMID 12923177]; PPFIA4 (HPRD) [PMID 12923177]; PPME1 (BioGRID) [PMID 26344197]; PPP2R5D (BioGRID) [PMID 35831314].
CAST interacts with PPP4R3A (BioGRID) [PMID 22863883]; PRNP (IntAct/BioGRID) [PMID 29791485]; PSIP1 (BioGRID) [PMID 22939629]; PSMA5 (BioGRID) [PMID 22863883]; PSMA6 (BioGRID) [PMID 22863883]; PSMB3 (BioGRID) [PMID 22863883]; PSMB5 (BioGRID) [PMID 22863883]; PSMB7 (BioGRID) [PMID 22863883]; PTRH2 (BioGRID) [PMID 29568061]; RARS1 (BioGRID) [PMID 35831314]; RPA1 (BioGRID) [PMID 35831314]; RPP38 (BioGRID) [PMID 22863883]; RSL1D1 (IntAct/BioGRID) [PMID 30021884]; S100A2 (BioGRID) [PMID 35831314]; SART3 (BioGRID) [PMID 22863883]; SLC51A (BioGRID) [PMID 26496610]; SNRPD3 (BioGRID) [PMID 35831314]; SRC (IntAct) [PMID 17474147]; STAU1 (BioGRID) [PMID 36232890]; STRAP (BioGRID) [PMID 35831314]; STX17 (BioGRID) [PMID 33961781]; SUMO2 (BioGRID) [PMID 32786267]; TBK1 (BioGRID) [PMID 37506885]; TJP2 (BioGRID) [PMID 35831314]; TPR (BioGRID) [PMID 35831314].
CAST interacts with TRIM67 (BioGRID) [PMID 36215168]; VIRMA (BioGRID) [PMID 29507755]; ZDHHC5 (IntAct) [PMID 31402609]; ZRANB1 (BioGRID) [PMID 35944360].